Organism: Homo sapiens
Source: Enrichr library Rummagene transcription factors
Set type: gene sets mined from supplementary tables of open-access papers
Resource: https://rummagene.com/

Genes (1034):
ABAT, ABCA1, ABCA6, ABCB1, ABCB11, ABCB4, ABCC1, ABCC3, ABCC4, ABCC5, ABCG1, ABCG5, ABCG8, ABHD12B, ABL1, ABL2, ACACB, ACADVL, ACAT2, ACHE, ACLY, ACOT1, ACOT2, ACSL1, ADAM23,
ADAP2, ADD2, ADH5, ADIPOQ, ADK, ADM, ADORA2A, ADRA1B, AFP, AGER, AGT, AHR, AHSG, AIFM1, AKR1A1, AKR1B1, AKR1B10, AKR1B15, AKR1C1, AKR1C2, AKR1C3, AKR1C4, AKT1, ALAS2, ALB,
ALDH1A2, ALDH1A3, ALDH2, ALDH3A2, ALOX15, ALPG, ALPI, ALPL, ALPP, ALS2, APAF1, APCS, APOA1, APOA4, APOB, APOC1, APOC3, APOM, APP, AQP1, AQP3, AR, ARHGAP17, ARHGAP23, ARHGAP9,
ARHGDIA, ARL4C, ASCL2, ASIC3, ASNS, ASS1, ATM, ATP11A, ATP2A2, ATP5F1B, ATP6V0A2, ATP6V0B, ATP6V0D2, ATP6V1E1, ATP7A, ATP7B, ATR, B2M, BACE1, BAK1, BAMBI, BAX, BAZ1A, BCAP29, BCHE,
BCKDHB, BCL2, BCL2A1, BCL2L1, BCL6, BCLAF1, BCR, BGLAP, BHLHE40, BID, BIRC2, BIRC3, BIRC5, BIRC8, BLCAP, BMP6, BMPR2, BNIP3, BRCA1, BTG1, BUB1, BUB1B, C3, C5, CA1,
CA2, CALCOCO2, CALCRL, CALU, CAP2, CASP1, CASP2, CASP3, CASP7, CASP8, CASP9, CAT, CAV1, CAV3, CBR3, CCDC34, CCL11, CCL13, CCL18, CCL19, CCL2, CCL27, CCL3, CCL3L1, CCL3L3,
CCL4, CCL4L1, CCL4L2, CCL5, CCL8, CCN2, CCNA2, CCND1, CCNE1, CCR2, CCR5, CCR7, CD163, CD274, CD33, CD36, CD40LG, CD44, CD86, CDC20, CDC25B, CDC42, CDCA8, CDH1, CDK1,
CDK2, CDK4, CDK6, CDKN1A, CDKN1B, CDKN2A, CEACAM1, CEACAM5, CEACAM6, CEACAM7, CEBPA, CEBPD, CES1, CES1P1, CFLAR, CFTR, CGA, CHAT, CHDH, CHEK1, CHN1, CHRFAM7A, CHRNA10, CHRNA4, CHRNA5,
CHRNA7, CHRNA9, CHRNB1, CHRNB2, CHST3, CHUK, CKB, CLDN1, CLK2, CLU, CNOT2, COL1A1, COL6A1, COL7A1, COLEC12, COMT, COPS2, COX7A2L, CPT1A, CPT2, CR1, CR1L, CREB1, CREBBP, CREM,
CRIM1, CRKL, CRP, CSF2, CSF3, CSH1, CSH2, CSHL1, CST3, CST6, CTF1, CTH, CTNNB1, CTSL, CTSV, CX3CL1, CX3CR1, CXCL1, CXCL12, CXCL2, CXCL3, CXCR3, CXCR4, CYC1, CYCS,
CYGB, CYP11A1, CYP11B1, CYP11B2, CYP19A1, CYP1A1, CYP1A2, CYP1B1, CYP21A1P, CYP21A2, CYP27A1, CYP2A13, CYP2A6, CYP2A7, CYP2B6, CYP2C18, CYP2C19, CYP2C9, CYP2D6, CYP2D7, CYP2E1, CYP46A1, CYP4F3, CYP51A1, CYP7A1,
DAP, DAZAP1, DCK, DCP1A, DDAH1, DDIT3, DDIT4, DDX3X, DENND5A, DGAT2, DGKZ, DHCR24, DHCR7, DIABLO, DIO2, DKC1, DLGAP5, DMTN, DNAJB11, DNAJB9, DNMT1, DNMT3B, DOCK2, DOCK3, DPYSL4,
DSG3, DUSP1, DUSP11, DUSP4, DUSP5, DUSP6, DYNLRB1, DYRK4, E2F1, E2F2, E2F3, E2F4, E2F5, E2F6, EAF2, EBAG9, EDN1, EGF, EGFR, EGR1, EGR2, EGR3, EI24, ELL2, ELMO2,
ELOVL6, EMB, ENC1, ENO1, ENO3, ENPP7, EPAS1, EPHA1, EPO, ERCC1, ERF, ESPN, ESR1, ESR2, ESRRA, ESRRB, ESRRG, ETS2, EVI2A, F11R, F13A1, F2, F2R, F2RL1, F8,
F9, FABP1, FABP3, FADS2, FAS, FASLG, FASN, FBN1, FBN2, FBXO9, FBXW2, FCGR2A, FCGR2B, FCGR2C, FDFT1, FDPS, FECH, FGA, FGF1, FGF10, FGF19, FGF2, FGF4, FGF5, FGF7,
FGFR1, FGFR2, FGFR4, FGR, FILIP1L, FLAD1, FLRT2, FLT4, FMN2, FMO3, FMO5, FOS, FOSL1, FOSL2, FOXA1, FTH1, FTL, FZD2, G6PD, GABBR1, GABBR2, GABPA, GABRA1, GABRA2, GABRA4,
GABRA5, GABRA6, GABRB1, GABRB2, GABRB3, GABRD, GABRE, GABRG2, GAD1, GADD45A, GALK1, GATA1, GATA2, GBA1, GBE1, GCG, GCLC, GCLM, GFAP, GH1, GH2, GLRA1, GLRX, GNAI3, GNAS,
GNS, GPR21, GPX2, GPX3, GPX4, GRB2, GRB7, GREB1, GRM7, GRN, GSK3B, GSR, GSTA1, GSTA2, GSTA3, GSTA5, GSTM1, GSTM5, GSTP1, GTF3C4, GUCY1A1, GYPA, GYPB, GYPE, GZMK,
H2AX, HAS1, HAVCR1, HBB, HBD, HCAR2, HCAR3, HDAC1, HDAC3, HEATR5B, HES1, HEY1, HEY2, HFE, HGF, HIF1A, HIVEP2, HMBS, HMGB1, HMGCR, HMGCS1, HMOX1, HNF4A, HNRNPA3, HNRNPH2,
HNRNPLL, HPRT1, HPSE, HRAS, HRG, HRH1, HSD17B1, HSD3B1, HSD3B2, HSP90B1, HSP90B2P, HSPA1B, HSPA5, HSPB1, HSPE1, HTATIP2, HTRA2, IBSP, ICAM1, ID2, ID3, IFI27, IFI27L1, IFI27L2, IFI44L,
IFIT1, IFIT1B, IFIT2, IFIT3, IFNG, IFNGR2, IFRD2, IGF1R, IGFBP3, IGFBP4, IKBKB, IL10, IL13, IL1A, IL1B, IL1R2, IL2, IL21R, IL2RB, IL4, IL5, IL6, IL7R, ING3, INPPL1,
INS, INSIG1, IPCEF1, IRF2BP1, IRS1, ISG20, ITGA11, ITGA6, ITGAM, ITGAX, ITGB1, JUN, JUND, KCNA5, KCNG2, KCNJ2, KEAP1, KHK, KIF15, KIF20A, KIF20B, KIF23, KIF2C, KLF10, KLF6,
KLK1, KPNA4, KRIT1, KRT18, KRT5, LAMP3, LANCL1, LCAT, LDLR, LEP, LHFPL6, LIPE, LMCD1, LMNB1, LRP1, LRP12, LRP5, LRP8, LTA, LYN, MAFF, MAFG, MAFK, MAGIX, MAL2,
MAN1A2, MAOB, MAP1LC3B, MAP1LC3B2, MAP2K1, MAP2K2, MAP2K5, MAP3K1, MAP3K8, MAPK1, MAPK14, MAPK3, MAPK8, MAPK9, MAPKAPK5, MAPT, MARCHF1, MARK4, MC1R, MCL1, MCTS1, MDM2, ME1, MET, MFN1,
MGAT2, MGMT, MGP, MGST1, MIPEP, MKI67, MMP1, MMP2, MMP7, MMP9, MPO, MRPL35, MRPL45, MRPL49, MRRF, MS4A6A, MS4A6E, MS4A7, MSR1, MT-ND4, MT1X, MT2A, MTHFD1, MTOR, MX1,
MX2, MXD1, MYB, MYBL2, MYL1, MYOM2, NAA10, NAMPT, NCF1, NCF1B, NCF1C, NCF2, NCOA1, NCOA2, NDP, NDUFB2, NDUFV1, NEDD9, NES, NFAT5, NFE2, NFE2L1, NFE2L2, NFIB, NFKB1,
NFKBIA, NFKBIB, NFYA, NINL, NKX3-1, NOS3, NOTCH1, NOTCH3, NOX4, NPC1, NPY, NQO1, NR0B2, NR1H2, NR1H3, NR1H4, NR1I2, NR1I3, NR2F1, NR3C1, NRIP1, NUP88, OLFML3, OR51E2, PAFAH2,
PAG1, PAICS, PAIP2, PAK4, PANX2, PARG, PARP1, PARP4, PCNA, PCSK7, PCYT1A, PDAP1, PDCD10, PDE3B, PDE4B, PDGFRA, PDLIM2, PDZK1, PDZK1P1, PECAM1, PELI1, PEMT, PER2, PF4, PF4V1,
PGD, PGR, PHLDA2, PICALM, PIGV, PIK3CD, PIM1, PIR, PLA2G7, PLAT, PLAU, PLAUR, PLD1, PLD2, PLK1, PLK4, PLOD2, PLOD3, PLPP6, PMAIP1, PNMA1, PNN, PNPLA6, PNRC1, POLB,
POLD1, POLM, PON1, POR, POU4F2, PPARA, PPARD, PPARG, PPARGC1A, PPBP, PPFIBP1, PPM1D, PPP1R10, PPP1R16B, PPP2R5E, PRDM5, PRDX1, PRDX3, PRDX5, PRKAA2, PRKAR2B, PRKCA, PRKCD, PRKCZ, PRKDC,
PRNP, PROC, PRPF6, PRSS23, PSEN2, PSG1, PSG3, PSG4, PSG6, PSG7, PSG8, PSG9, PSMB5, PSMD2, PTEN, PTGDR, PTGDS, PTGER2, PTGER3, PTGR1, PTGS1, PTGS2, PTK2, PTPRCAP, PTPRK,
PTX3, RAB5A, RAB8B, RAB9A, RAC1, RAD23A, RAD51C, RAD9A, RAP1A, RAPGEF2, RARA, RASGRP1, RB1, RBBP8, RELA, RELB, REN, REPIN1, RETN, RGS1, RGS19, RHOA, RHOB, RHOC, RNF149,
RNPEPL1, RPL27A, RPS6KA1, RPS6KA2, RPS6KA3, RPS6KA5, RPS6KB1, RPS6KB2, RRAGA, RRM2B, RTN4RL1, RXRA, S100B, SAT1, SC5D, SCAND1, SCARB1, SCD, SCG5, SCN4A, SDC2, SELE, SELL, SELP, SEPHS2,
SEPTIN11, SERPINC1, SERPINE1, SESN2, SFRP1, SFTPA1, SFTPA2, SFXN4, SGCD, SGPP1, SHBG, SIGLEC6, SIK1, SIRT1, SLAMF1, SLC12A2, SLC12A6, SLC13A3, SLC14A1, SLC16A1, SLC16A10, SLC1A2, SLC22A10, SLC22A16, SLC22A25,
SLC22A5, SLC22A6, SLC22A7, SLC22A9, SLC26A7, SLC29A3, SLC2A1, SLC2A13, SLC2A14, SLC2A2, SLC2A3, SLC2A4, SLC2A5, SLC2A7, SLC2A9, SLC35D2, SLC38A2, SLC39A4, SLC5A1, SLC6A1, SLC6A11, SLC6A13, SLC7A11, SLC7A5, SLC7A7,
SLC8A1, SLCO1B1, SLCO1B3, SLCO1B7, SMAD2, SMAD3, SMARCA1, SMC3, SNAPC5, SNCA, SNX24, SOCS3, SOD1, SOD2, SOD3, SP2, SPRY2, SQLE, SRD5A2, SREBF2, SRP54, SRSF1, SRSF11, SRSF5, SRXN1,
SS18L2, ST3GAL4, STAR, STAT1, STAT3, STAT4, STAT5B, STAU2, STC1, STK24, STK32A, STK39, STX11, SUFU, SULT1A1, SULT1A2, SULT1A3, SULT1A4, SULT1C2, TAAR5, TACR1, TACR3, TAF7, TARDBP, TAS1R2,
TAS1R3, TBXA2R, TCFL5, TEK, TERF2, TERT, TESK1, TFAP4, TFF1, TFRC, TGFB1, TGFB1I1, TGIF1, THNSL2, TIMM17A, TIMP1, TJP1, TK1, TLR2, TLR4, TMEM97, TNF, TNFAIP3, TNFAIP6, TNFRSF10A,
TNFRSF10B, TNFRSF10C, TNFRSF10D, TNFRSF21, TNFSF10, TOB1, TOP1, TOP2A, TP53, TP53I11, TP63, TPD52L1, TPO, TPT1, TPT1P8, TRAF1, TRIB1, TRIM16, TRIM16L, TRPA1, TRPC5, TRPV3, TTN, TUFT1, TXN,
TXN2, TXNRD1, TXNRD2, TYK2, TYR, TYRP1, UBE2C, UBE2D1, UCHL1, UCK1, UGCG, UGDH, UGP2, UGT1A1, UGT1A10, UGT1A3, UGT1A4, UGT1A5, UGT1A6, UGT1A7, UGT1A8, UGT1A9, UGT2B10, UGT2B11, UGT2B15,
UGT2B17, UGT2B28, UGT2B4, UGT2B7, UNG, USP18, USP41P, VCAM1, VCP, VDR, VEGFA, VKORC1, VNN1, VRK2, VTN, WFDC2, XBP1, XDH, XIAP, XPC, XRCC4, ZBTB17, ZC3HAV1, ZCCHC2, ZDHHC21,
ZFP36, ZNF136, ZNF333, ZNF486, ZNF506, ZNF639, ZNF679, ZNF722, ZNF735

Set: PMC4416014-pone.0125585.s010.xls-d -BNC network-Interactor B BNC1
Study: PMC4416014
